Organism: Mus musculus
Source: Alliance of Genome Resources disease annotations
Evidence codes: IEA electronic annotation

Associated genes (3):
- Igfbp7 (insulin-like growth factor binding protein 7): implicated via orthology, IEA based on IGFBP7 (Hsa)
- Mgp (matrix Gla protein): implicated via orthology, IEA based on MGP (Hsa)
- Sos1 (SOS Ras/Rac guanine nucleotide exchange factor 1): implicated via orthology, IEA based on SOS1 (Hsa)

Further genes annotated to more specific terms (32):
- Bmp10 (bone morphogenetic protein 10)
- Braf (B-Raf proto-oncogene, serine/threonine kinase)
- Cfc1 (cryptic, EGF-CFC family member 1)
- Cited2 (Cbp/p300-interacting transactivator, with Glu/Asp-rich carboxy-terminal domain, 2)
- Dnah5 (dynein, axonemal, heavy chain 5)
- Dock1 (dedicator of cytokinesis 1)
- Fgf8 (fibroblast growth factor 8)
- Flt4 (FMS-like tyrosine kinase 4)
- Gata4 (GATA binding protein 4)
- Gata5 (GATA binding protein 5)
- Gata6 (GATA binding protein 6)
- Gja1 (gap junction protein, alpha 1)
- Gja5 (gap junction protein, alpha 5)
- Hey2 (hairy/enhancer-of-split related with YRPW motif 2)
- Hira (histone cell cycle regulator)
- Invs (inversin)
- Jag1 (jagged 1)
- Kras (Kras proto-oncogene, GTPase)
- Mks1 (MKS transition zone complex subunit 1)
- Mthfd1 (methylenetetrahydrofolate dehydrogenase (NADP+ dependent), methenyltetrahydrofolate cyclohydrolase, formyltetrahydrofolate synthase)
- Mthfr (methylenetetrahydrofolate reductase)
- Nf1 (neurofibromin 1)
- Nkx2-5 (NK2 homeobox 5)
- Nrp1 (neuropilin 1)
- Ntf3 (neurotrophin 3)
- Phc1 (polyhomeotic 1)
- Popdc1 (popeye domain cAMP effector 1)
- Ptpn11 (protein tyrosine phosphatase, non-receptor type 11)
- Raf1 (Raf1 proto-oncogene, serine/threonine kinase)
- Tbx1 (T-box 1)
- Tbx20 (T-box 20)
- Zfpm2 (zinc finger protein, multitype 2)

Disease: pulmonary valve stenosis
The pathologic narrowing of the orifice of the PULMONARY VALVE. This lesion restricts blood outflow from the RIGHT VENTRICLE to the PULMONARY ARTERY. When the trileaflet valve is fused into an imperforate membrane, the blockage is complete.
Identifier: DOID:6420
Synonyms: Pulmonary Stenose; pulmonary stenoses; Pulmonary Stenosis; Pulmonary Valve Stenoses; Pulmonic Stenoses; pulmonic stenosis
Parent terms: is a pulmonary valve disease; is a Ventricular Outflow Obstruction
Child terms with annotated genes: Watson syndrome (1); Noonan syndrome with multiple lentigines (4); tetralogy of Fallot (28)
